Relations of Homo sapiens CHRFAM7A in curated interaction databases, through Pathway Commons

CHRFAM7A interacts with CFTR (IntAct) [PMID 35156780]; CHRNA7 (IntAct) [PMID 28750690].